# Meckel syndrome 10

Organism: Danio rerio
Source: Alliance of Genome Resources disease annotations
Evidence codes: IEA electronic annotation

A Meckel syndrome that has material basis in homozygous or compound heterozygous mutation in the B9D2 gene on chromosome 19q13.

Associated genes (1):
- b9d2 (B9 domain containing 2): implicated via orthology, IEA based on B9D2 (Hsa)

Identifier: DOID:0061295
Synonyms: Meckel syndrome, type 10; MKS10
Parent terms: is a autosomal recessive disease; is a Joubert syndrome; is a Meckel syndrome
